# GOBP_LEUKOCYTE_ADHESION_TO_VASCULAR_ENDOTHELIAL_CELL

Organism: Homo sapiens
Source: MSigDB 2026.2.Hs, GO biological process

leukocyte adhesion to vascular endothelial cell

Members (59):
- FUT7 (fucosyltransferase 7)
- ETS1 (ETS proto-oncogene 1, transcription factor)
- ITGB2 (integrin subunit beta 2)
- MIR21 (microRNA 21)
- PODXL2 (podocalyxin like 2)
- IL6 (interleukin 6)
- GPR35 (G protein-coupled receptor 35)
- ADD2 (adducin 2)
- MIR141 (microRNA 141)
- ELANE (elastase, neutrophil expressed)
- FUT4 (fucosyltransferase 4)
- MIR31 (microRNA 31)
- GCNT1 (glucosaminyl (N-acetyl) transferase 1)
- IRAK1 (interleukin 1 receptor associated kinase 1)
- CX3CR1 (C-X3-C motif chemokine receptor 1)
- SELPLG (selectin P ligand)
- LEP (leptin)
- MIR125A (microRNA 125a)
- MIR92A1 (microRNA 92a-1)
- EFNB2 (ephrin B2)
- ITGB7 (integrin subunit beta 7)
- KLF4 (KLF transcription factor 4)
- MDK (midkine)
- SPN (sialophorin)
- TNF (tumor necrosis factor)
- JAM2 (junctional adhesion molecule 2)
- SLC39A8 (solute carrier family 39 member 8)
- MIRLET7E (microRNA let-7e)
- RHOA (ras homolog family member A)
- FUT9 (fucosyltransferase 9)
- GOLPH3 (golgi phosphoprotein 3)
- LRG1 (leucine rich alpha-2-glycoprotein 1)
- SELL (selectin L)
- CXCL12 (C-X-C motif chemokine ligand 12)
- MIR146A (microRNA 146a)
- ITGA4 (integrin subunit alpha 4)
- ALOX5 (arachidonate 5-lipoxygenase)
- MIR221 (microRNA 221)
- TRAF6 (TNF receptor associated factor 6)
- EPHA4 (EPH receptor A4)
- RELA (RELA proto-oncogene, NF-kB subunit)
- ST3GAL4 (ST3 beta-galactoside alpha-2,3-sialyltransferase 4)
- MADCAM1 (mucosal vascular addressin cell adhesion molecule 1)
- ICAM1 (intercellular adhesion molecule 1)
- MIR222 (microRNA 222)
- SELE (selectin E)
- NFAT5 (nuclear factor of activated T cells 5)
- CHST2 (carbohydrate sulfotransferase 2)
- CCL21 (C-C motif chemokine ligand 21)
- MIRLET7G (microRNA let-7g)
- CHST4 (carbohydrate sulfotransferase 4)
- ITGAM (integrin subunit alpha M)
- ITGB1 (integrin subunit beta 1)
- CCL25 (C-C motif chemokine ligand 25)
- VCAM1 (vascular cell adhesion molecule 1)
- ZDHHC21 (zDHHC palmitoyltransferase 21)
- SELP (selectin P)
- ROCK1 (Rho associated coiled-coil containing protein kinase 1)
- CCL28 (C-C motif chemokine ligand 28)

Exact source: GO:0061756
